Organism: Homo sapiens
Source: Harmonizome dataset Pathway Commons Protein-Protein Interactions
Set type: interacting protein
Association: protein-protein associations from low-throughput or high-throughput protein-protein interaction data
Measurement: association by data aggregation

Genes (502):
RAB2A, RAB10, ARHGAP8, GRIPAP1, EXOC6, MARK2, EPS8L3, CHMP2A, XPO7, TAP2, PLEKHA2, GRB2, STAG1, VTA1, EPB41L2, PPP5C, RAPGEF4, EXOC7, SEC22B, BCAP31, TFRC, SGK3, SMC1A, LMO7, BIN1,
PRKAB1, VPS29, IPCEF1, RINT1, DIAPH1, VPS37B, WASHC2A, RAB35, RAB9A, STXBP3, GOLPH3, NRBP1, SLC25A33, ATP6V1B2, CADPS2, RACGAP1, COPE, MAPK8, SCFD1, PLEKHG3, CALR, ARHGEF10L, GNAI1, SHB, CNPY3,
STAMBPL1, ANXA11, XPO4, GBF1, ERLIN2, SNPH, SNAP23, CAB39, ATL3, STX17, PLIN3, CDK5, PHB2, SNX2, ANXA6, ATP6V1C1, ARL8A, MAPK1, SCAMP1, BET1, DGKK, VAMP8, SACM1L, FGD4, TRIM28,
TMBIM6, SLC30A9, LRCH4, SYK, CISD2, ERLEC1, PLEK2, STAM, SEPTIN7, SCFD2, ENDOD1, HTT, SURF4, KIF5B, TRIM24, SCP2, RHEB, ZWILCH, DCTN2, EPS8L2, ARCN1, ULK3, MYOF, RMND1, PPP1CB,
NUDC, TIMM13, TRAPPC3, ATP6V1E1, DOCK6, VPS16, PLEKHF2, PRKAR2A, PPP1R7, PPP4R3A, AP1G1, ATP6V1A, CPNE3, SNX14, RPS6KA5, STAT1, KIF20B, NAPG, STARD5, RSU1, KIF4A, PRKDC, TBC1D4, LRP10, CSNK1A1,
GNAS, COPB2, EHD4, ARL2, RTN3, EXOC4, HGS, PRAF2, GLYR1, ZWINT, NIBAN2, PPP1CA, RAB14, SNX3, RAB6A, ECSIT, COG3, ZFPL1, RAP2B, EXOC8, IQGAP2, GOPC, SEC31A, ASPSCR1, VASP,
STEAP3, CPNE1, ADRM1, MAPK7, HSPA1B, RANGAP1, HCFC1, PITPNB, SEC62, NGLY1, SFT2D3, CACYBP, PDCD6, STXBP2, TEC, RAB19, PPM1A, PDCD6IP, SYNE2, ATP6V1G1, COPZ1, PHB1, RABAC1, PIK3C2B, PPP2CA,
CDC42BPB, CHD3, RAB8A, SYNJ2BP, STX4, RABGAP1, RABL3, CSNK2A2, MAP2K3, RSF1, AKT1S1, ATG7, NSF, RHOA, STAT3, RABL6, RAN, MAPKAPK3, CCDC50, IST1, PLEKHH1, CCND1, ATP6V0D1, EIF2B2, LGMN,
MAPK14, KIFC1, VPS4A, GNA11, CTNNB1, OSBP, KIF2A, LGR5, GPRC5A, EIF2B5, KLC4, ACAP2, EPS8, SIGMAR1, VPS33B, STX18, USH1C, SMAD4, VPS51, BAZ1A, RANBP1, SMC3, PGRMC1, ZFYVE1, CDK4,
ATP6V1C2, BLOC1S5, SCAMP3, RALB, SDF4, RBX1, EHD1, STX12, TJP2, ILKAP, CTNND1, ANXA2, NUP50, AIDA, RAB1A, ARHGAP35, MAP2K4, CNN2, XPOT, DGKQ, SMC2, JAK1, VAMP7, RAB33B, VPS25,
PLS1, TIMM8B, PLA2G4B, TMED10, ERLIN1, GOSR1, MAD2L1, DNMBP, PLEKHA7, SWAP70, GNAO1, MVP, DYNC1I2, RRAS2, CDK1, TLN2, DIDO1, GRM3, NCAPG, ATP6V1H, ANKRD11, ABR, PLEC, MAPK8IP3, PTK2,
IQGAP1, COPB1, CHD4, WASF2, SPECC1L, ARL1, SEL1L, RACK1, NRAS, SEC23A, RAB7A, EIF2B1, EMC1, SEPTIN10, PRKCD, PDS5A, URGCP, VPS36, RHOT2, VAV2, ADAM10, RAB11B, BAZ1B, ARF4, CLTC,
USP9X, PTPN1, HACD3, ERGIC3, RAB3GAP1, PDS5B, RAB18, DCTN3, RAB5A, CDC5L, STX16, EIF2B4, RAB5B, RAC1, COPG1, SEC61A1, MYH9, PITPNA, PLEKHA5, CHP1, CENPV, PRKCSH, LIN7C, HLA-C, BLOC1S6,
DOCK1, STX8, EXOC2, SPCS3, EXOC1, TPX2, GSK3B, PRKAG1, RAB17, RHOT1, DST, TRAPPC4, TLN1, SPAG5, ANXA5, SNX4, AGK, RAB5C, SEC61B, VPS35, CLTA, VAC14, SPCS2, COG4, ARAP1,
USE1, CASK, VAPB, TP53BP2, MOSPD2, CFL1, ANXA7, VPS4B, TJP1, UGGT1, RAP1A, EIF2D, MYO7B, VIPAS39, CHMP5, TOM1, STARD10, RER1, VPS26A, DUSP3, DNM2, ASAH1, SCARB2, VAMP3, VAPA,
GNAI2, BCAP29, SEPTIN8, SMAD2, ANXA9, GAA, ATG5, AP3D1, STX3, COMMD3, CDIPT, TMEM38B, ELMO3, GNAT2, GDI2, TAP1, STX6, VPS52, ARF1, CDC42, PLA2G4A, ATP6V1D, FNBP1L, TIMM8A, NSMCE3,
CANX, STX5, KIF1A, ANXA4, STX7, PKN2, ATM, SAR1A, PIN1, BCCIP, KLC2, IQGAP3, ZW10, RAB43, SNX5, USP8, HOOK1, PSEN1, RIF1, VPS28, EXOC3, RANBP17, OSBPL10, SNX12, RASL11A,
ACOT11, UNC93B1, ACTN4, EPHA2, ANXA1, FRMPD3, DYNC1H1, RABEP1, GRM2, DOCK5, KLC1, ANXA3, EXOC5, SKP1, SEPTIN14, UBC, MAPRE1, SNX13, RHOC, SEPTIN11, RAB23, VAMP4, RAP1GDS1, RAB21, VPS33A,
LMAN1, UCHL3, PTP4A1, RIMS1, AP1M2, RALA, GLG1, TNFAIP8, TRRAP, MAPK3, DYNC1LI2, VPS18, TXLNG, PDCD4, PIK3R1, SNX1, RAB13, SMC4, PGAM5, EIF2B3, TXLNA, UHRF1, LAMP1, PIP4K2A, GNB1,
GIGYF2, SEPTIN9, TAGLN2, PPP1R9B, FLNB, ATP6V0C, CHMP1B, SEPTIN2, CKAP5, SNF8, WASL, AP2A1, STOML2, GNAI3, SCAMP2, ERGIC1, GOLIM4, AHNAK, GOSR2, ARL6IP1, CHMP1A, MTOR, MCM2, TM9SF1, AP2B1,
FLOT1, SPTBN1

Set: VTI1A
vesicle transport through interaction with t-SNAREs 1A.  (NCBI Entrez Gene Database, 143187)
Link: http://www.ncbi.nlm.nih.gov/gene/143187
